Organism: Aspergillus nidulans FGSC A4
Source: Gene Ontology annotations
Aspect: biological process
Evidence codes: IBA biological aspect of ancestor; IEA electronic annotation

Genes annotated directly (5):
- ANIA_02877 (OSBP family protein): involved in, IEA
- ANIA_03424 (oxysterol-binding protein related protein OSH3): involved in, IEA
- ANIA_09063 (uncharacterized protein): involved in, IEA
- ncr1 (sphingolipid transporter): involved in, IBA; IEA
- npc2: involved in, IBA; IEA

Further genes annotated to more specific terms (4):
ANIA_02215, ANIA_04983, ANIA_05868, ste20

GO term: sterol transport
The directed movement of sterols into, out of or within a cell, or between cells, by means of some agent such as a transporter or pore. Sterols are steroids with one or more hydroxyl groups and a hydrocarbon side-chain in the molecule.
Identifier: GO:0015918
Parent terms: is a lipid transport; is a organic hydroxy compound transport
Child terms with annotated genes: intracellular sterol transport (4); sterol import (1)
